Organism: Homo sapiens
Source: Enrichr library Rare Diseases GeneRIF ARCHS4 Predictions
Set type: genes associated with a disease
Resource: https://www.ncbi.nlm.nih.gov/gene/about-generif

Genes (200):
ABCD1, ABRA, AC013461.1, ACADVL, ACO2, ACTA1, ACTN2, ACTN3, ADSS1, AGL, ALDH4A1, ALPK3, AMPD1, ANKRD2, ANKRD23, APOBEC2, ARHGEF10L, ART1, ASB10, ASB15, ASB2, ATP2A1, BIN1, C10orf71, CA3,
CACNA1S, CACNG1, CALML6, CAND2, CASQ1, CAVIN4, CH17-472G23.4, CKM, CKMT2, CLCN1, CLIC5, CMYA5, COQ8A, CORO6, COX6A2, CRAT, CSRP3, CTSD, CTSZ, CYB5R1, CYP27A1, DCAF6, DHRS7C, DNASE1L1, DUSP13B,
DUSP29, DUSP3, EHBP1L1, ENO3, ESRRA, FAM47E-STBD1, FBP2, FBXO40, FHL1, FHL3, FHOD1, FITM1, FLII, FXYD1, FYCO1, GAMT, GPT, GRN, GYS1, H6PD, HADHB, HJV, HSPB6, HSPB8, JPH1,
JPH2, KCNJ12, KIF13A, KIF1C, KLHL31, KLHL38, KLHL40, KLHL41, LAMP1, LDB3, LDHD, LMOD2, LRRC14B, LRRC2, LRRC20, LRRC39, MAPKAPK2, MB, MFN2, MGAT1, MSS51, MYADML2, MYBPC1, MYBPC2, MYF6,
MYH1, MYH2, MYL1, MYLK2, MYO18A, MYO18B, MYOM1, MYOM2, MYOM3, MYOT, MYOZ1, MYOZ3, MYPN, NAGLU, NEB, NFE2L1, NRAP, NT5C1A, NUCB1, OBSCN, OGDH, OPTN, OSGIN1, PACSIN3, PDE4DIP,
PDLIM3, PEBP4, PERM1, PFKFB1, PGAM2, PGM1, PHKA1, PHYH, PLEKHM2, PLPP7, PPDPFL, PPP1R3A, PPP1R3C, PRKACA, PRKAG3, PROB1, PTP4A3, PYGM, RBM24, RP11-766F14.2, RP5-966M1.6, RPL3L, RPL7P3, RTN2, RXRA,
RYR1, SCN4A, SEMA6C, SGCA, SGCG, SH3BGR, SHISA4, SLN, SMCO1, SMPX, SMTNL1, SMTNL2, SMYD1, SNTA1, SPEG, SQSTM1, SRL, STAC3, STBD1, STYXL2, SVIL, SYNPO, SYPL2, TBX15, TCAP,
TCEA3, TMBIM1, TMEM38A, TMEM52, TMOD4, TNNC1, TNNC2, TNNI2, TNNT1, TNNT3, TOM1, TPM2, TRDN, TRIM54, TRIM63, TRIP10, TXLNB, UCP3, UNC45B, USP13, VGLL2, WI2-1896O14.1, XIRP2, YIPF7, ZBTB47

Set: Glycogen storage disease 8
